Organism: Drosophila melanogaster
Source: GTRD 18.06
Method: at least one ChIP-seq meta-cluster of the factor in the promoter, -1000 to +100 bp from the transcription start site

Bound genes (357):
chn, lncRNA:CR42794, CG1835, Ppcs, CG17896, CG11357, E(spl)mdelta-HLH, dnc, CG1607, CG11151, Hex-A, pigs, Sclp, lncRNA:CR44589, Gprk2, CG34056, MFS18, CG7182, Hn, zfh1, CG8079, Ssl1, CG11899, tRNA:Tyr-GTA-1-8, CG10602,
CG2736, RluA-1, PNPase, CG7632, CG6415, CG1468, Elp5, Sqor, Cyp4d1, Hmu, eIF3g2, Idgf2, Gart, Chro, CG3552, CG43402, RpL32, CG11034, Nepl14, chif, Herc4, CG43736, CG5910, CG10962, CG13933,
pug, Fkbp14, sturkopf, mRpS23, regucalcin, CG42240, ex, bbg, CG9471, tRNA:Leu-CAA-2-2, moody, asRNA:CR44069, lncRNA:CR45722, fw, Dic1, M7BP, CG8034, wdp, FBgn0028336, ND-ASHI, for, Tina-1, capu, Nepl19, Grip71,
PTPMT1, oys, out, CG13501, ver, Ac13E, CG13016, CG6000, Ptpmeg2, CG1635, CG15771, Plp, SCAP, frma, IntS14, Glut1, CG13912, prage, CG9147, Gs2, Lsp1gamma, Ugalt, Kal1, CG7149, CG17027,
CG6770, Gba1b, CG7601, CG46301, lncRNA:CR44725, IntS6, CG5758, Act5C, lncRNA:CR44097, asRNA:CR44998, Obp83ef, PAN3, aru, Karl, Apoltp, Kank, fng, CG4408, mRpS10, CG13921, CG4650, CG13082, lncRNA:CR34335, Spn42Db, GILT2,
bves, CG7896, nebu, Glt, CG32767, Spn42Dc, Rtel1, Obp99c, Nepl21, udt, GAPcenA, eIF2Bbeta, CG10026, Nepl6, GstE12, l(2)k01209, lncRNA:CR43763, Fbw5, amon, CG32115, tRNA:Tyr-GTA-1-7, CG11741, asRNA:CR44996, Stt3A, MSBP,
ph-p, lncRNA:CR45382, Lsd-1, HLH54F, Pu, CG8320, sds22, ITP, lncRNA:CR43287, RpS28b, CIA30, CG1275, Ptp99A, CG14100, Gcn5, lncRNA:CR43650, Keap1, CG43658, MFS10, PIG-F, CG7322, CG11425, Adck1, P5CS, Fur1,
CG4586, Ir94h, yellow-f, Cyp310a1, CG5958, cu, Fer1HCH, PolD2, Gbp3, CG5697, P5CDh1, yin, AnxB10, lncRNA:CR44616, CG2444, CG8188, mlt, CG32573, CG6785, Gnmt, Rtca, CBP, CG2930, CG1888, CG7220,
rux, Trmt6, Obp99b, Lamtor3, chas, CG9815, Mtl, Bacc, Nup62, Dsp1, Pex11ab, CG13390, MYPT-75D, CG32512, CG7997, Sesn, CG4496, AMPdeam, Odc1, CG12268, lncRNA:CR45643, Npc2g, CG13018, Hexo2, lncRNA:CR45372,
mir-966, CG10947, AhcyL2, Pfas, CG13566, Lon, lncRNA:CR44149, CG17778, Dpit47, Gdap2, FBgn0086031, bw, CG8654, CG5098, Vps33B, Lsp1beta, Sptr, CG5953, spri, Fmo-1, magu, Fbp1, Mec2, Msp300, lncRNA:CR45234,
CG11089, St2, CG43074, Setd3, Sk2, Spn42De, CG11309, bbx, CG42324, CG14570, CG1907, shep, Spn28Dc, lncRNA:CR45348, RasGAP1, Gbs-76A, Usp39, lncRNA:CR43928, fon, Fbp2, CG43351, pod1, Gapdh2, Tlk, CG9921,
CG5757, lin-52, Mtk, asRNA:CR44512, CG1142, CG3009, CG34459, Ance-4, CG1208, Hao, PGRP-SD, Elp6, twz, lncRNA:CR44867, Art3, Nepl20, Mur2B, CG12316, l(1)G0320, ttk, Amun, Ent2, Argk1, CG17294, CG30431,
CG4199, shop, ds, Brf, CG15337, mRpL41, tutl, lncRNA:CR45668, sgg, prtp, Fer2LCH, CG42556, elav, CenG1A, SNF4Agamma, alpha-Est1, CG3437, Sardh, spz, MCTS1, lncRNA:CR43717, CG32243, Ube4A, scaRNA:MeU5-C46, Men,
RapGAP1, brwl, Jabba, Src64B, Hrd3, bin3, CG8036, CG14629, CG3397, klar, htk, lncRNA:CR44868, mthl5, pes, CG15916, Nepl13, CG31636, CG34136, CG18622, CG7330, CG7943, fws, CG12643, C3G, GstT4,
Syx17, CG5611, Tsp42Ep, CG12116, CG17726, par-6, pdgy

Factor: svp (seven up)
